Organism: Homo sapiens
Source: Harmonizome dataset GeneRIF Biological Term Annotations
Set type: biological term
Association: gene-biological term associations from literature-supported statements describing functions of genes
Measurement: association by literature curation

Genes (7):
BIRC5, HSP90B1, HSPA5, ILK, ITGB1, KDR, VEGFA

Gene set: skmes1
